Organism: Bos taurus
Source: Gene Ontology annotations
Aspect: molecular function
Evidence codes: IEA electronic annotation; ISS sequence or structural similarity

Genes annotated directly (2):
- PNLIP (pancreatic lipase): enables, IEA
- LIPE (lipase E, hormone sensitive type): enables, ISS; IEA

GO term: all-trans-retinyl-palmitate hydrolase, all-trans-retinol forming activity
Catalysis of the reaction: all-trans-retinyl palmitate + H2O = all-trans-retinol + H+ + palmitate.
Identifier: GO:0047376
Parent terms: is a retinyl-palmitate esterase activity
